Organism: Homo sapiens
Source: Harmonizome dataset HMDB Metabolites of Enzymes
Set type: metabolite
Association: protein-metabolite associations by manual literature curation
Measurement: association by literature curation

Genes (34):
- APOA1 (apolipoprotein A1)
- APOA4 (apolipoprotein A4)
- APOA5 (apolipoprotein A5)
- APOB (apolipoprotein B)
- APOC3 (apolipoprotein C3)
- APOE (apolipoprotein E)
- CD36 (CD36 molecule (CD36 blood group))
- CEL (carboxyl ester lipase)
- CES1 (carboxylesterase 1)
- CETP (cholesteryl ester transfer protein)
- CPT1A (carnitine palmitoyltransferase 1A)
- CPT1B (carnitine palmitoyltransferase 1B)
- CPT2 (carnitine palmitoyltransferase 2)
- DGAT1 (diacylglycerol O-acyltransferase 1)
- DGAT2 (diacylglycerol O-acyltransferase 2)
- LIPA (lipase A, lysosomal acid type)
- LIPC (lipase C, hepatic type)
- LIPE (lipase E, hormone sensitive type)
- LIPF (lipase F, gastric type)
- LIPG (lipase G, endothelial type)
- LPL (lipoprotein lipase)
- MGLL (monoglyceride lipase)
- MOGAT1 (monoacylglycerol O-acyltransferase 1)
- MOGAT2 (monoacylglycerol O-acyltransferase 2)
- MOGAT3 (monoacylglycerol O-acyltransferase 3)
- MTTP (microsomal triglyceride transfer protein)
- P4HB (prolyl 4-hydroxylase subunit beta)
- PLB1 (phospholipase B1)
- PNLIP (pancreatic lipase)
- PNLIPRP1 (pancreatic lipase related protein 1)
- PNLIPRP2 (pancreatic lipase related protein 2 (gene/pseudogene))
- PNPLA3 (patatin like domain 3, 1-acylglycerol-3-phosphate O-acyltransferase)
- PNPLA4 (patatin like domain 4, phospholipase and triacylglycerol lipase)
- SLC27A1 (solute carrier family 27 member 1)

Set: TG(15:0/15:0/20:4(8Z,11Z,14Z,17Z))
Link: http://www.hmdb.ca/metabolites/HMDB43013
